Organism: Homo sapiens
Source: Gene Ontology annotations
Aspect: molecular function
Evidence codes: EXP inferred from experiment; IBA biological aspect of ancestor; IEA electronic annotation; TAS traceable author statement

Genes annotated directly (1):
- ATIC: enables, EXP PMID:10985775; EXP PMID:11948179; TAS PMID:8567683; EXP PMID:9378707; 2 more

GO term: phosphoribosylaminoimidazolecarboxamide formyltransferase activity
Catalysis of the reaction: 10-formyltetrahydrofolate + 5'-phosphoribosyl-5-amino-4-imidazolecarboxamide = tetrahydrofolate + 5'-phosphoribosyl-5-formamido-4-imidazolecarboxamide.
Identifier: GO:0004643
Parent terms: is a hydroxymethyl-, formyl- and related transferase activity
